heterophilic cell-cell adhesion
Rattus norvegicus, Gene Ontology annotations

The attachment of an adhesion molecule in one cell to a nonidentical adhesion molecule in an adjacent cell.

Identifier: GO:0007157
Parent terms: is a cell-cell adhesion
Aspect: biological process
Evidence codes: IBA biological aspect of ancestor; IEA electronic annotation; IPI physical interaction; ISO sequence orthology; ISS sequence or structural similarity

Genes annotated directly (15):
- Amigo1 (adhesion molecule with Ig like domain 1): involved in, IPI with Amigo2 PMID:12629050; IPI with Amigo3 PMID:12629050; IBA
- Amigo2 (adhesion molecule with Ig like domain 2): involved in, IPI with Amigo3 PMID:12629050; IPI with Amigo1 PMID:12629050; IBA
- Amigo3 (adhesion molecule with Ig like domain 3): involved in, IPI with Amigo2 PMID:12629050; IPI with Amigo1 PMID:12629050; IBA
- Cbln1 (cerebellin 1 precursor): involved in, ISS; IEA; ISO
- Cd6 (Cd6 molecule): involved in, IBA; IEA; ISO
- Crtam (cytotoxic and regulatory T cell molecule): involved in, IEA; ISO
- Dchs1 (dachsous cadherin-related 1): involved in, ISS; IEA; ISO
- Fat4 (FAT atypical cadherin 4): involved in, IEA; ISO
- Grid2 (glutamate ionotropic receptor delta type subunit 2): involved in, ISS; IEA; ISO
- Itgal (integrin subunit alpha L): involved in, IEA; ISO
- Nectin1 (nectin cell adhesion molecule 1): involved in, IBA; IEA; ISO
- Scarf2 (scavenger receptor class F, member 2): acts upstream of or within, ISO | involved in, IBA
- Sele (selectin E): involved in, IBA; ISO
- Selp (selectin P): acts upstream of or within, ISO | involved in, IBA
- Vcam1 (vascular cell adhesion molecule 1): acts upstream of or within, ISO | involved in, IEA; ISO

Genes annotated directly: involved in, ISO (7):
Il1rapl1, Umod, Nectin3, Cadm3, Nrxn1, Jaml, Ptprd

Genes annotated directly: involved in, IBA (10):
- Lsamp (limbic system-associated membrane protein)
- Opcml (opioid binding protein/cell adhesion molecule-like)
- Nectin4 (nectin cell adhesion molecule 4)
- Ntm (neurotrimin)
- Sell (selectin L)
- Scarf1 (scavenger receptor class F, member 1)
- Ceacam18 (CEA cell adhesion molecule 18)
- Ccdc141 (coiled-coil domain containing 141)
- Negr1 (neuronal growth regulator 1)
- Crb1 (crumbs cell polarity complex component 1)

Genes annotated directly: involved in, ISS; ISO (4):
Alcam, Cadm1, Cxadr, Nlgn1

Genes annotated directly: acts upstream of or within, ISO (7):
L1cam, Itga5, Cd24, Cdh2, Cdh4, Cd164, Itga4
